Set: MC116 HAEMATOPOIETIC AND LYMPHOID TISSUE
Species: Homo sapiens
Database: Enrichr library Cancer Cell Line Encyclopedia
Set type: genes highly expressed in a cancer cell line relative to other lines
Resource: https://portals.broadinstitute.org/ccle/home

Genes (269):
AA06 ABHD12B ACAP1 ACY3 AFF2 AGRP ALX4 ANKRD24 ANKRD36BP2 ANP32CP APOL3 ARRDC1-AS1 ATF5 ATXN3L BCL2L11 BLK BTLA BTNL9 C20orf144 CAMK4 CBY2 CCDC12 CCDC141 CCDC185 CCDC54
CD180 CD19 CD1C CD22 CD28 CD48 CD52 CD72 CD79A CD79B CD80 CD86 CFHR5 CHIA CHRNA6 CLEC2D CLEC7A CNR1 CNR2 CPNE5 CRYBB3 CUX2 DENND4A DIPK2B DRC10
ELL3 ESR2 EVX1 EXD3 FAM47B FCRL1 FCRL5 FCRLA FLJ30679 FOLR2 GARIN5B GCGR GCSAM GIPR GMNC GPHA2 GPR15 GPR18 GPR37L1 GPR82 GRAP GUSBP11 H1-6 H1-7 H2BC13
H2BC14 H3C11 H3C2 H3C8 H4C1 H4C4 HLA-DOB HLA-DQA1 HLA-DRB6 HVCN1 IGHD IGHM IGHV1-2 IGHV1-46 IGKV1D-8 IGLL1 IGLV2-14 IGLV6-57 IL10 IL19 IL21R IL23A IL40 IRGC ITIH1
JAKMIP1 JAML JCHAIN KCND3 KCNH1 KCNN3 KLHL6 KLRC4 KLRG1 KRT3 LCK LDHC LENEP LHX5 LINC00347 LMO4 LOC100128176 LOC100129726 LOC100131733 LOC100505564 LOC100505622 LOC100505657 LOC100505768 LOC100505811 LOC100506476
LOC100506660 LOC100506762 LOC100506983 LOC100507228 LOC100507235 LOC100507506 LOC100507616 LOC100652917 LOC283663 LOC283761 LOC283887 LOC284798 LOC284933 LOC285796 LOC286190 LOC286442 LOC388948 LOC400604 LOC728175 LTA LY86 LY9 LZTS1 MDN1 MGAT3
MIF-AS1 MMP21 MPEG1 MRNIP MRPL39 MS4A1 MSR1 MYH11 MYH7 MYL2 N4BP3 NAPSB NEIL1 NLGN3 NLRP11 NLRP4 NLRP7 NOVA2 NPBWR2 NRAP NUTM1 OR10J1 OR3A3 OR51M1 OR5P3
OTULIN P2RY10 P2RY12 PACSIN1 PAX1 PDE4A PDZRN4 PHKG1 PKHD1L1 PLEK PMCHL1 POU2F1 PPP2R3B PRDM10 PRDM12 PRDM2 PTTG2 PVRIG QTMAN RASGEF1B RASGRP3 RAX RELB RGS1 RGS13
RND1 RNF151 RNF175 RNGTT RSPH14 RTN4IP1 S100Z S1PR2 SCTR SEMA4A SH2B2 SHCBP1L SHLD1 SIT1 SLAMF6 SLC22A8 SLC25A27 SNORA68 SNX22 SNX32 SPIB SPINK2 SPMIP3 SPTBN4 SSMEM1
STAP1 STIM2 TAAR3P TAGAP TBC1D1 TBL1Y TBX20 TCL1A TCTN1 TDRD6 TERT TFEC THAP2 TLR10 TMEM174 TMEM235 TMSB4Y TNFRSF10A-DT TNFSF8 TRAV16 TRAV39 TRAV40 TSLIG1 TSSK6 TTLL9
UBE2DNL UNC13C UPP2 USHBP1 VAMP1 VNN2 VPREB3 WDFY4 WDR97 WNT9B XK ZBTB14 ZFAND4 ZFAT ZNF335 ZNF385B ZNF674 ZNF81 ZSCAN10
